positive regulation of glutamate neurotransmitter secretion in response to membrane depolarization
Drosophila melanogaster, Gene Ontology annotations

Any process that activates or increases the frequency, rate or extent of glutamate secretion in response to membrane depolarization, where glutamate acts as a neurotransmitter.

Identifier: GO:0061646
Parent terms: is a cellular response to stimulus; is a positive regulation of glutamate secretion, neurotransmission
Aspect: biological process
Evidence codes: ISS sequence or structural similarity

Genes annotated directly (1):
- Rab3GAP1 (RAB3 GTPase activating protein subunit 1): involved in, ISS
